Organism: Macaca mulatta
Source: Gene Ontology annotations
Aspect: biological process
Evidence codes: IEA electronic annotation

Genes annotated directly (1):
- APRT: involved in, IEA

GO term: adenine salvage
Any process that generates adenine, 6-aminopurine, from derivatives of it without de novo synthesis.
Identifier: GO:0006168
Synonyms: adenine salvage pathway
Parent terms: is a purine nucleobase salvage; is a adenine biosynthetic process
